Organism: Homo sapiens
Source: Enrichr library Rummagene kinases
Set type: gene sets mined from supplementary tables of open-access papers
Resource: https://rummagene.com/

Genes (357):
ABAT, ABCB4, ABLIM2, ABR, ACOT7, ACP5, ADAMTS4, ADAMTSL2, ADCY10, ADGRA1, ADGRD1, AGAP1, AIRE, AKAP12, AKR7A2, AKR7A3, AKR7L, ALOX12, ALPK2, ALS2CL, AMPD3, ANKMY1, ANKRD33, ANKS1B, ANTXR2,
ANXA2R, ANXA6, APBB1, APBB1IP, APOA1, APOB, APOLD1, ARHGAP24, ARHGAP27, ARID5B, ARL11, ASAP3, ASB3, ASIP, ATP13A4, ATP5MC2, ATPAF1, B3GALT4, BCL11B, BCL6B, BNC1, BRD2, BST1, BTBD10, C1QL3,
CAPG, CAVIN3, CBFA2T3, CCDC181, CCDC80, CCL28, CCRL2, CD300A, CD300LG, CDHR2, CDX1, CDX4, CEP85L, CFAP44, CFLAR, CHCT1, CHFR, CHRNA9, CHRNB1, CLDN14, CLDN9, CLEC14A, CLIP4, CLSTN1, CLU,
CMKLR1, CMTM2, CMYA5, CNOT8, COL11A2, COL16A1, COL1A1, COL1A2, COL9A2, CRYBG2, CRYGN, CSRP1, CUX1, CYB5R2, CYTH1, CYTL1, DDR1, DENND2D, DES, DLGAP2, DNHD1, DOC2A, DOCK2, DRD4, EBF2,
EFEMP2, EGFL8, EID3, EIF4E3, ELF5, ELMO3, ENKUR, ERLN, EVC2, EXOC3L2, EXPH5, EYA1, F7, FABP1, FABP7, FAM111A, FAM171A2, FAM222A, FAM3B, FAM50B, FBXO17, FBXO47, FDFT1, FERMT1, FGF18,
FILIP1, FKBP11, FMOD, FOXJ3, FOXK1, FOXP2, FOXP4, FZD5, GABBR1, GAL3ST4, GAREM2, GASK1B, GATA2, GATA4, GDNF, GIPC2, GMEB1, GNA12, GNE, GNG3, GPR75-ASB3, GPX7, GRAMD1B, GRAMD2B, GSDMD,
GSTO2, HAPLN4, HDAC9, HHEX, HHIPL1, HNF1A, HNF4A, HNMT, HOXA6, HOXB1, HPDL, HSD17B2, HSPB9, HVCN1, HYAL2, IFNGR2, IGDCC4, IGF2BP1, IGFBP7, IL23A, INHA, ITM2C, JAKMIP1, KAZN, KCNAB3,
KCNE3, KCNJ16, KCP, KIF17, KLB, KLHL31, KLHL33, LAG3, LEKR1, LFNG, LGALS2, LIMK1, LTBP3, LTBR, LY75, LY75-CD302, M1AP, MACROH2A1, MAP3K11, MCF2L, MDFIC, MFAP4, MID1, MOG, MORC2,
MRGPRF, MSX1, MTCL1, MUC1, MYBPC2, MYCBPAP, MYH2, MYO1C, NADK, NAPRT, NFAM1, NFATC4, NHSL3, NINJ2, NOSTRIN, NPY4R, NPY4R2, NR4A2, NRIP2, NRP2, NRROS, NSMF, P2RX7, PACSIN1, PAPLN,
PAX8, PCOLCE, PCYT1B, PDE4D, PDLIM1, PEAR1, PELI3, PHF11, PHLDB2, PINLYP, PIPOX, PITX1, PLAC8, PRDM1, PRICKLE2, PRKAG2, PRKAR1B, PROCA1, PRRT1, PSAPL1, PTH1R, PTPMT1, PTPN21, PTPRN2, PTPRU,
PYCARD, PYGM, RAPGEF5, RASGEF1A, RASSF1, RASSF9, RBM47, RBPMS, RFX8, RGL3, RGN, RGS12, RHBG, RHOH, RIF1, RING1, RIPOR3, RIPPLY3, RNF19A, RNF212, RNF225, RPH3AL, RUSC1, RXFP1, S100A6,
SBNO2, SBSPON, SCGB3A1, SCOC, SCRG1, SEMA4A, SEMA6C, SENP8, SESN3, SFRP2, SFSWAP, SGK2, SH2D4A, SH3TC1, SHANK2, SHISAL2A, SLC12A8, SLC16A3, SLC17A9, SLC25A25, SLC25A45, SLC43A2, SLC43A3, SLC44A4, SLC7A4,
SLFN12, SLFN12L, SLN, SMAD3, SMIM22, SORBS2, SOSTDC1, SOX15, SOX2, SRC, SRCIN1, SSBP3, STARD10, STAT6, SULT2A1, SYT8, TACSTD2, TBC1D1, TBC1D14, TBX6, TCEAL7, TCF4, TCP11, TFF1, TFR2,
TINAGL1, TMED6, TMEM106A, TMEM171, TMEM190, TMEM278, TMEM72, TMEM88, TNFAIP8, TNFRSF10A, TNFRSF10B, TNFRSF10C, TNFRSF10D, TNFRSF25, TNFSF13, TOX2, TRANK1, TRAPPC9, TRIM54, TSSK3, TTC6, UNG, UPB1, VARS2, VILL,
VPS13D, WNT5A, WT1, ZC3HAV1L, ZFP36L1, ZNF532, ZSCAN10

Set: PMC10261899-mmc3.xlsx-Table S2D-TEC DMRs-Unnamed 62 TEC
Study: PMC10261899
